Organism: Homo sapiens
Source: MSigDB 2026.2.Hs, Human Phenotype Ontology

Members (8):
- BMS1 (BMS1 ribosome biogenesis factor)
- CDH1 (cadherin 1)
- DLL4 (delta like canonical Notch ligand 4)
- ITGB4 (integrin subunit beta 4)
- MCTP2 (multiple C2 and transmembrane domain containing 2)
- PLEC (plectin)
- PTBP1 (polypyrimidine tract binding protein 1)
- UBA2 (ubiquitin like modifier activating enzyme 2)

Set: HP_APLASIA_CUTIS_CONGENITA_OVER_THE_SCALP_VERTEX
Aplasia cutis congenita over the scalp vertex. A developmental defect resulting in the congenital absence of skin on the scalp vertex, often just lateral to the midline. [https://orcid.org/0000-0002-0736-9199]
Exact source: HP:0004471
